# regulation of mRNA processing

Organism: Schizosaccharomyces pombe
Source: Gene Ontology annotations
Aspect: biological process
Evidence codes: IBA biological aspect of ancestor

Any process that modulates the frequency, rate or extent of mRNA processing, those processes involved in the conversion of a primary mRNA transcript into a mature mRNA prior to its translation into polypeptide.

Genes annotated directly (1):
- dsk1 (SR protein-specific kinase Dsk1): involved in, IBA

Further genes annotated to more specific terms (9):
cka1, lkh1, prp24, prp4, rbm10, saf5, SPOM_SPAC222.18, SPOM_SPAC29A4.06C, tcg1

Identifier: GO:0050684
Parent terms: is a regulation of mRNA metabolic process
Regulates: regulates mRNA processing
Child terms with annotated genes: regulation of mRNA splicing, via spliceosome (10); positive regulation of mRNA processing (4)
